Organism: Danio rerio
Source: Alliance of Genome Resources disease annotations
Evidence codes: IEA electronic annotation

Associated genes (10):
- cd40 (CD40 molecule, TNF receptor superfamily member 5): marker via orthology, IEA based on CD40 (Hsa)
- cd40lg (CD40 ligand): marker via orthology, IEA based on CD40LG (Hsa)
- cd8a (CD8 subunit alpha): marker via orthology, IEA based on CD8A (Hsa)
- mhc2d8.45b1 (major histocompatibility complex class II d8.45b1): implicated via orthology, IEA based on HLA-DQB1 (Hsa)
- mhc2dab (major histocompatibility complex class II DAB gene): implicated via orthology, IEA based on HLA-DQB1 (Hsa)
- mhc2dbb (major histocompatibility complex class II DBB gene): implicated via orthology, IEA based on HLA-DQB1 (Hsa)
- mhc2dcb (major histocompatibility complex class II DCB gene): implicated via orthology, IEA based on HLA-DQB1 (Hsa)
- mhc2dgb (major histocompatibility complex class II DGB gene): implicated via orthology, IEA based on HLA-DQB1 (Hsa)
- vegfaa (vascular endothelial growth factor Aa): marker via orthology, IEA based on VEGFA (Hsa)
- vegfab (vascular endothelial growth factor Ab): marker via orthology, IEA based on VEGFA (Hsa)

Further genes annotated to more specific terms (14):
clu, gstm.1, gstm.2, mhc1uba, mhc1uma, mhc1zba, mhc1zca, mhc1zda, mhc1zea, mhc1zfa, mhc1zja, nfkbiz, tnfa, tnfb

Disease: erythema multiforme
A skin disease that is a type of allergic reaction located in skin, which occurs in response to medications, infections, or illness.
Identifier: DOID:0050185
Parent terms: is a allergic disease; is a vesiculobullous skin disease; is a Erythema
Child terms with annotated genes: Stevens-Johnson syndrome (19)
